Organism: Homo sapiens
Source: Harmonizome dataset DisGeNET Gene-Disease Associations
Set type: disease
Association: gene-disease associations curated from genetic association studies
Measurement: genetic association by data aggregation from genome-wide association and other genetic association studies

Genes (8):
HBA1 PMCH SEA IL6 HBB HAMP HBA2 G6PD

Gene set: Thalassemia Trait
Link: https://www.disgenet.org/browser/0/1/0/C0702157
